Organism: Homo sapiens
Source: DisGeNET, all sources
Class: Sign or Symptom

Score 0.3 or more (9):
ACHE, ADORA2A, ADRB2, ATP7A, CHRM4, CYP2D6, HTR1A, SCN8A, TRH

Disease: Saturnine Tremor
UMLS: C0040827
